Organism: Homo sapiens
Source: Enrichr library Rare Diseases AutoRIF Gene Lists
Set type: genes associated with a disease
Resource: https://amp.pharm.mssm.edu/geneshot/

Genes (57):
NF1 SSTR5 PCNA SSTR2 NPY MKI67 LYVE1 MOK SRC VEGFA IAPP KIT CCK MTOR FURIN GAN PTHLH EPAS1 OAT LARS1 EFS FAAH POLE GIP PGP
MEN1 SSTR4 EGF EGFR TYR CASP3 PGLS POMC CEACAM5 CNR1 ADCYAP1 SMS HIF1A BAD ELL FAP VHL UCHL1 MSC SSTR1 SCG5 EPO CD34 GHRH NODAL
SST TRH ITCH PTH SLC25A13 CGA VIP

Set: Somatostatinoma
